CTP synthase activity
Canis lupus familiaris, Gene Ontology annotations

Catalysis of the reaction: ATP + UTP + glutamine + H20= ADP + phosphate + CTP + glutamate.

Identifier: GO:0003883
Parent terms: is a ligase activity, forming carbon-nitrogen bonds
Aspect: molecular function
Evidence codes: IBA biological aspect of ancestor; IEA electronic annotation

Genes annotated directly (2):
- CTPS1 (CTP synthase 1): enables, IEA; IBA
- CTPS2 (CTP synthase 2): enables, IEA; IBA
